# GDP-galactose:myoinositol-1-phosphate guanylyltransferase activity

Organism: Arabidopsis thaliana
Source: Gene Ontology annotations
Aspect: molecular function
Evidence codes: IDA direct assay

Catalysis of the reaction: GDP-L-galactose + myo-inositol 1-phosphate = alpha-L-galactose-1-phosphate + GDP-myoinositol.

Genes annotated directly (1):
- VTC2 (GDP-L-galactose phosphorylase 1): enables, IDA PMID:17485667

Identifier: GO:0010473
Parent terms: is a guanylyltransferase activity
